Longitudinal smooth muscle cell, urethra female
Homo sapiens, Human Reference Atlas ASCT+B tables

Located in: urethra smooth muscle layer
Organ: urethra female
References: DOI: 10.1002/path.5751

Gene markers (3):
ACTA2, PTGS1, RBFOX3
